# PITX2 (paired like homeodomain 2)

Organism: Homo sapiens
Source: ChEA3 tissue library, upper GI
Content: genes co-expressed with the factor in samples of this tissue

Co-expressed genes (300):
RP4-725G10.3, PGGT1BP1, RP11-26H16.4, CTD-2015B23.2, ANKRD26P4, RP4-781L3.1, PROS2P, CPNE9, NLRP6, NPIPB8, BMPR1AP1, TGM7, AC007325.3, AC023491.1, HNRNPKP2, TAS1R1, PPP1R14D, RPTN, TMSB4Y, HERC2P10, TLDC2, FCRLB, PIGCP1, LY75-CD302, RP4-775C13.1,
RPL23AP17, MROH7-TTC4, RP11-540D14.8, IPO7P1, KCNG3, PDCD6IPP1, RP5-877J2.1, DPY19L1P2, CTD-2554C21.1, ZC3H11B, CHADL, AC009065.1, EEF1A1P3, TMEM170B, IL18R1, AGTR1, SLC43A3, ZNF324B, KLHL2P1, PKHD1L1, IL24, POM121B, TBX5, SLC10A6, PIK3R5,
GPAT3, GNLY, CCN3, ZNF319, SYS1-DBNDD2, RP11-488C13.1, NUS1P1, RP11-514O12.4, ICAM5, CILP, DNASE1L1, CORO6, PTPN18, GCH1, AC007318.5, BCL6B, TPI1P1, B3GALT4, AL513122.2, IRF9, TNFRSF10D, RPRM, CCT6A2P, STARD8, PLPP7,
KLHDC7B, PVRIG, AC073052.1, P2RX1, RP11-174O3.3, CTD-3138B18.4, LONRF3, ASIC1, PLB1, TMEM229B, RASA4DP, MFAP3L, BBC3, CLDN16, SLC43A1, PRDM8, C4B_2, FZD4, F8, DNM1P47, PIWIL4, FOXD1, PODXL, PTPN22, UBASH3B,
RGS18, ACP5, STX1B, STAT5B, LATS2, IL2RA, BCL2A1, GABRG3, CSF2RB, CD4, ATP8B2, CITED4, MOGS, SHF, SPATA2, ST8SIA6, TCAF1P1, MAMLD1, ACP2, TNFRSF10C, CATSPERH, DCP2, PCGF5, WASF1, SH3PXD2B,
RPL6P27, KLHL11, RAB11FIP3, APOBEC3F, PGR, CARMIL2, MS4A4A, RAB3IL1, MSNP1, KBTBD11, CMKLR1, NIF3L1, RPL21P5, TACR2, TOB1, S100A4, CD69, RPS10P3, PTPRO, FASTKD4, SAP30L, POU3F3, SHKBP1, AMIGO3, SGMS2,
MFHAS1, MPP4, KAZN, ABHD14B, MSRB1, RPL23A, STX3, ADPRH, KCTD19, PTPRB, MTATP6P2, CEP128, KLF17, PMEL, RBMX, MS4A6A, CNN3, PDIA3P1, CAB39L, VAC14, SEC22C, RP13-198D9.4, FFAR2, DOCK2, AF111168.1,
KANSL1L, TGFB3, ITGAM, TXNDC11, UBE2Q2P16, AC069368.3, GIMAP8, CTD-2124B8.2, TAF6L, EDEM2, ADM, SLC27A6, ARHGAP10, RIPK3, THBD, GIMAP1, RP3-468K18.7, PLSCR4, PTPRJ, KIF13A, RP11-889L3.1, PLCB4, SPDYA, RP11-381O7.3, IL15RA,
GIPC2, TRIM25, TGIF1, MYO9A, FMN1, PLCB3, MIDN, IRAK3, ANKRD53, ERP44, CRY2, CXCL12, SAMD8, TRO, IQCB1, PKD1P5, GTF2IRD2P1, CYB5R4, WNT2, ADGRA3, LPCAT2, MRC1, RABL3, TBC1D24, SLIT3,
BNIP3P28, BRSK1, ZBTB47, VMAC, SETDB1, ACBD5, KIFBP, RP11-759F5.1, PPP1R37, ATP8A2, NCKAP5L, RP11-163G10.4, TCEA2, IQSEC1, KCNAB1, JAZF1, UBBP1, SLC7A6OS, SPDYE6, POFUT2, KCNC1, PPP2R5D, AC006116.20, FILIP1, UBR7,
RPL31P52, RP11-1109M24.7, NDST2, RPL7P9, EEF1A1P5, STIMATE, HOMER2, ADD1, RALGDS, TMEM230, MEGF9, AAK1, AGFG2, MYO1F, MAT2A, ZYX, MUS81, ZNF217, RASSF5, SLC45A3, C2orf42, HVCN1, KLHL36, ETF1, MTND4LP30,
ARL11, RP11-302B13.5, LGI4, RABGGTB, AC092638.2, TCEANC, SFMBT1, F13A1, FGL2, AFMID, NDUFS7, TLL1, FDX1P1, DUSP15, HS6ST1P1, RAB31, KRCC1, ZFAT, OR5T3, TGFBR1, BBS5, GRIA3, MX2, DDX59, PIK3R3
